Disease: peeling skin syndrome 4
Species: Rattus norvegicus
Database: Alliance of Genome Resources disease annotations
Description: A peeling skin syndrome that has material basis in homozygous mutation in the CSTA gene on chromosome 3q21.1.
Identifier: DOID:0070523
Synonyms: CSTA-RELATED CONDITION; exfoliative ichthyosis, autosomal recessive, IBS-like; exfoliative ichthyosis, autosomal recessive, ichthyosis bullosa of Siemens-like; ichthyosis bullosa of Siemens-like; PSS4
Parent terms: is a peeling skin syndrome
Evidence codes: IEA electronic annotation

Associated genes (9):
- Csta (cystatin A): implicated via orthology, IEA based on CSTA (Hsa)
- Csta3 (cystatin A family member 3): implicated via orthology, IEA based on CSTA (Hsa)
- Cstdc4 (cystatin domain containing 4): implicated via orthology, IEA based on CSTA (Hsa)
- LOC120095659 (stefin-2-like): implicated via orthology, IEA based on CSTA (Hsa)
- Stfa2l1 (stefin A2-like 1): implicated via orthology, IEA based on CSTA (Hsa)
- Stfa2l2 (stefin A2-like 2): implicated via orthology, IEA based on CSTA (Hsa)
- Stfa2l3 (stefin A2-like 3): implicated via orthology, IEA based on CSTA (Hsa)
- Stfa3 (stefin A3): implicated via orthology, IEA based on CSTA (Hsa)
- Stfa3l1 (stefin A3-like 1): implicated via orthology, IEA based on CSTA (Hsa)
